GO term: positive regulation of cell growth
Species: Aspergillus nidulans FGSC A4
Database: Gene Ontology annotations
Description: Any process that activates or increases the frequency, rate, extent or direction of cell growth.
Identifier: GO:0030307
Synonyms: up regulation of cell growth; up-regulation of cell growth; upregulation of cell growth
Parent terms: is a regulation of cell growth; is a positive regulation of growth; is a positive regulation of cellular process
Regulates: positively regulates cell growth
Aspect: biological process
Evidence codes: IBA biological aspect of ancestor

Genes annotated directly (1):
- ANIA_04639 (ubiquitin-binding TORC1 subunit KOG1): involved in, IBA
